# Chromosome 11p11.2 Deletion Syndrome

Organism: Homo sapiens
Source: DisGeNET, all sources
Class: Disease or Syndrome

Score 0.3 or more (3):
PHF21A, EXT2, ALX4

Score below 0.1, mostly text-mined (62):
PSS, IFNG, IL17A, CXCL10, MSX2, TNF, TNFSF13B, NR0B1, BLK, BST2, CD28, CDSN, CCR8, CST3, CST4, ATN1, EDA, GPI, GTF2I, HLA-A, HLA-B, HLA-C, HLA-DQB1, HLA-DRB1, IFNA1,
IFNA13, IL2, IL6, IL10, IL11, IL13, IRAK1, KLRB1, MMP9, MPZ, PMP22, CCL25, RO60, SSB, STAT3, STAT5A, STAT5B, TLR2, TLR3, TLR4, TRAF6, VIP, VIPR2, SSNA1, BTG3,
CNTRL, CDC42EP1, SS18L1, RBMS3, IL22, TLR9, DIABLO, CHST8, FCRL4, FAM167A, TUBA1C, IFNL1

UMLS: C1832588
